Therapeutic Target Database, patented-recorded target

Drugs by highest clinical status
Patented: SCHEMBL15198145 (inhibitor); SCHEMBL15198146 (inhibitor); QCPOIDRINIAUKU-SRBBEKPSSA-N (inhibitor)
Investigative: PYZD-4409 (inhibitor)

Function: Catalyzes the first step in ubiquitin conjugation to mark cellular proteins for degradation through the ubiquitin-proteasome system. Activates ubiquitin by first adenylating its C-terminal glycine residue with ATP, and thereafter linking this residue to the side chain of a cysteine residue in E1, yielding a ubiquitin-E1 thioester and free AMP. Essential for the formation of radiation-induced foci, timely DNA repair and for response to replication stress. Promotes the recruitment of TP53BP1 and BRCA1 at DNA damage sites.
EC number: EC 6.2.1.45
Synonyms: Ubiquitin-like modifier-activating enzyme 1; UBE1; Protein A1S9; A1S9T
Gene: UBA1
Target: Ubiquitin-activating enzyme E1 (UBAE1)
